Organism: Schizosaccharomyces pombe
Source: PomBase single-locus phenotype annotations

Genes whose perturbation gives this phenotype (9):
- apc15 (anaphase-promoting complex platform subcomplex scaffold subunit Apc15): apc15delta (deletion, microscopy) PMID:28366743
- bub3: bub3-RA,KA (amino_acid_mutation, Not assayed or wild type, microscopy) PMID:27618268
- dma1: dma1delta (deletion, microscopy) PMID:12479804; dma1-R64A (amino_acid_mutation, Not assayed or wild type, microscopy) PMID:12479804; dma1deltaRF (partial_amino_acid_deletion, Not assayed or wild type, microscopy) PMID:12479804; 3 more
- mad1: mad1-306-676 (partial_amino_acid_deletion, Knockdown, microscopy) PMID:24477934; mad1+ (wild_type, Knockdown, microscopy) PMID:24161933; mad1-458-676 (partial_amino_acid_deletion, Not assayed or wild type, microscopy) PMID:24477934; 6 more
- mad2: mad2-S187D (amino_acid_mutation, Not assayed or wild type, microscopy) PMID:22281223; mad2-4A (amino_acid_mutation, Not assayed or wild type, microscopy) PMID:22281223; mad2-S189D (amino_acid_mutation, Not assayed or wild type, microscopy) PMID:22281223; 7 more
- mad3: mad3-Dbox-mimic (amino_acid_mutation, Not assayed or wild type, microscopy) PMID:28366743; mad3-Dbox-mimic-mut (amino_acid_mutation, Not assayed or wild type, microscopy) PMID:28366743; mad3-ABBA1mut (amino_acid_mutation, Not assayed or wild type, microscopy) PMID:28366743; 6 more
- mph1 (dual-specificity protein kinase Mph1): mph1delta (deletion, microscopy) PMID:22281223; mph1-kd (amino_acid_mutation, Not assayed or wild type, microscopy) PMID:26882497; mph1-kd (amino_acid_mutation, Not assayed or wild type, microscopy) PMID:22281223
- slp1 (ubiquitin ligase Slp1): slp1+ (wild_type, Overexpression, microscopy) PMID:24161933
- spc7 (outer kinetochore KNL network protein, KNL-1 family member, blinkin, Spc7): spc7-12TA (amino_acid_mutation, Not assayed or wild type, microscopy) PMID:27618268; spc7-9TA (amino_acid_mutation, Not assayed or wild type, microscopy) PMID:27618268

Phenotype: decreased duration of mitotic spindle assembly checkpoint
A cell cycle checkpoint phenotype in which the duration of cell cycle arrest or delay due to regulation by the mitotic spindle assembly checkpoint is lower than in wild type.
Identifier: FYPO:0005781
Synonyms: decreased duration of mitotic cell cycle spindle assembly checkpoint; decreased duration of mitotic spindle assembly checkpoint activation; decreased duration of mitotic spindle assembly checkpoint during vegetative growth; decreased duration of spindle assembly checkpoint during mitotic cell cycle; reduced duration of mitotic spindle assembly checkpoint
Parent terms: is a abnormal mitotic spindle assembly checkpoint
